Organism: Macaca mulatta
Source: Gene Ontology annotations
Aspect: biological process
Evidence codes: IEA electronic annotation

Genes annotated directly (1):
- DIO1 (iodothyronine deiodinase 1): involved in, IEA

GO term: thyroid hormone catabolic process
The chemical reactions and pathways resulting in the breakdown of any of the compounds secreted by the thyroid gland, largely thyroxine and triiodothyronine.
Identifier: GO:0042404
Synonyms: thyroid hormone breakdown; thyroid hormone catabolism; thyroid hormone degradation
Parent terms: is a phenol-containing compound catabolic process; is a modified amino acid catabolic process; is a thyroid hormone metabolic process; is a hormone catabolic process
